Organism: Rattus norvegicus
Source: Alliance of Genome Resources disease annotations
Evidence codes: IEA electronic annotation

Associated genes (1):
- Cc2d2a (coiled-coil and C2 domain containing 2A): implicated via orthology, IEA based on CC2D2A (Hsa)

Disease: Meckel syndrome 6
A Meckel syndrome that has material basis in an autosomal recessive mutation of the CC2D2A gene on chromosome 4p15.32.
Identifier: DOID:0070120
Synonyms: Meckel-Gruber syndrome, type 6; Meckel syndrome, type 6; MKS6
Parent terms: is a Meckel syndrome; is a polycystic kidney disease; is a Encephalocele
